Organism: Homo sapiens
Source: ChEA3 tissue library, circulatory
Content: genes co-expressed with the factor in samples of this tissue

Co-expressed genes (300):
RCE1, PEX16, PTPMT1, SIRT7, ALX3, TSEN54, KPTN, GNB1L, SLC39A3, ACD, NFKBIB, ZMYND19, SLC66A1, PPP1R16A, CCDC22, PSMG3, C1orf159, ATXN7L2, SLC25A39, MECR, TONSL, GPATCH3, TMUB1, STK11IP, ADRM1,
WASH7P, TOP1MT, MRPL38, YDJC, ZNF408, DNTTIP1, F12, RRP1, INTS15, CXXC1, ARHGAP39, FBXO44, CEP131, ENTR1, DNAAF3, CCDC137, GPR137, NR2C2AP, LRFN1, HNF1B, POLR2E, HMG20B, KATNB1, SPATA33, EMC9,
C1QTNF12, GPKOW, NOC4L, ALKBH4, SAC3D1, MRPL12, HDHD3, ELFN2, ARHGAP33, PRICKLE3, PAQR6, MCAT, RPUSD1, FAM110A, MRPL4, RBM42, HCN3, MIIP, SNX8, PFN1, CISD3, RNF126, ATP6V0E2, ADISSP, FAM174C,
ARMC7, FO538757.1, UCK1, DOHH, TMEM86B, ADAT3, TOMM40, NRG2, ELK1, KLHL17, ZGPAT, RNF220, DOLPP1, PELP1, TRAF4, HSPBP1, CLUH, HOXC9, CHMP1A, FAAP20, WRAP73, TMEM201, SMYD5, ZNF787, BCL2L12,
DECR2, ZNF593, ZNF341, ROPN1L, CTU2, CNTROB, MRPL28, PPFIA3, DUS1L, SLC25A10, RHOV, ZNF837, PEX14, PPM1J, ZNF777, TELO2, PRPF31, FAM229A, SLC66A2, C6orf136, BSG, PAXX, EMC8, SPOUT1, CDK11B,
RASSF7, C19orf48P, GTPBP3, FBXL6, LRWD1, UBE2M, YJU2, DGCR6L, MLST8, MRPS2, TBC1D25, RBM38, UBALD1, TIMM17B, NOSIP, HOXB9, TRIP10, ERI3, TMEM54, SNORC, RHOT2, DNMT3B, FBXO17, CCDC124, PUSL1,
ASIC3, PPCDC, ZBTB48, INTS11, WRAP53, COL11A2, TUBG1, CNIH2, ZDHHC12, SLC48A1, CDT1, DCAF4, BOP1, COMTD1, NELFB, TRMT61A, DRC10, ECE2, TACO1, COMMD9, TMEM222, MBLAC1, SLC2A4RG, C19orf25, NAA80,
PSCA, RHOF, ATP5F1D, RPS6KA1, GFER, TTC9B, PUF60, KLHDC4, MYEOV, GPRIN1, BORCS8-MEF2B, SPATA2L, NSMF, LTB4R, NCAPH2, SYNGR2, CENPBD1P, LRFN4, CCNE1, AURKAIP1, ATG4B, STRA13, DDX28, SH3GLB2, MRGBP,
CDPF1, RALY, CCHCR1, CNPPD1, PRR22, ENDOG, MRPS34, RPL8, NABP2, CIZ1, PSMC3IP, ATAD3A, POMGNT2, TRAF2, DBF4B, TSSK3, FSD1, MAD2L2, TEDC2, C19orf47, DPH2, KLF16, GSK3A, TMEM191B, PTGES2,
ZNF707, SCAMP3, SPATA2, TAF6, SMARCB1, PDCD2L, RHBDD2, GRK6, PIP5KL1, IRAK1, ZNF628, REXO1, TMEM160, LRRC47, ENKD1, RAC3, ZDHHC18, C19orf33, GLTPD2, ADCK5, FAM131C, MTG2, LIME1, LBX2, GAS2L1,
RPS6KB2, BRMS1, FAM86C1P, SLC2A8, PAQR4, HRAS, TAF6L, DDX27, SMKR1, SRC, C1orf216, PKP3, TIGD3, CD70, CLPP, TENT5B, CNFN, RPS19BP1, REEP4, NDUFS3, ZNF579, RRP9, RUMY1, TIMM50, PMVK,
PRPF6, RUMY4, PMPCA, CENPV, ACAD8, SLC4A2, FPGS, ARF5, DENND6B, EBI3, ACTR5, MLF2, MRPL49, ABHD11, CCDC106, CIB2, ANKRD16, ATAD3B, PEMT, PIMREG, HSD17B10, PDF, SCAMP4, CTNNBIP1, KIF12

Transcription factor: ZNF212 (zinc finger protein 212)
